HP_ABNORMAL_INFERIOR_VENA_CAVA_MORPHOLOGY
Homo sapiens, MSigDB 2026.2.Hs, Human Phenotype Ontology

Abnormal inferior vena cava morphology. Any structural anomaly of the principal vein draining blood from the lower portion of the body. [MP:0006063]

Exact source: HP:0025576

Members (59):
- DNAAF11 (dynein axonemal assembly factor 11)
- ODAD2 (outer dynein arm docking complex subunit 2)
- NME8 (NME/NM23 family member 8)
- CIROZ (ciliated left-right organizer protein containing ZP-N domains)
- DNAH5 (dynein axonemal heavy chain 5)
- SOX17 (SRY-box transcription factor 17)
- DNAH9 (dynein axonemal heavy chain 9)
- DNAAF5 (dynein axonemal assembly factor 5)
- GAS2L2 (growth arrest specific 2 like 2)
- DNAI1 (dynein axonemal intermediate chain 1)
- OFD1 (OFD1 centriole and centriolar satellite protein)
- FOXJ1 (forkhead box J1)
- LRRC56 (leucine rich repeat containing 56)
- CFAP300 (cilia and flagella associated protein 300)
- NME5 (NME/NM23 family member 5)
- CFAP298 (cilia and flagella associated protein 298)
- CFAP221 (cilia and flagella associated protein 221)
- CLXN (calaxin)
- RSPH4A (radial spoke head component 4A)
- DNAAF2 (dynein axonemal assembly factor 2)
- DNAH1 (dynein axonemal heavy chain 1)
- ODAD1 (outer dynein arm docking complex subunit 1)
- DNAAF4 (dynein axonemal assembly factor 4)
- DNAJB13 (DnaJ heat shock protein family (Hsp40) member B13)
- DNAAF6 (dynein axonemal assembly factor 6)
- ACVR2B (activin A receptor type 2B)
- MCIDAS (multiciliate differentiation and DNA synthesis associated cell cycle protein)
- MMP21 (matrix metallopeptidase 21)
- CCDC40 (coiled-coil domain 40 molecular ruler complex subunit)
- DNAH7 (dynein axonemal heavy chain 7)
- ZMYND10 (zinc finger MYND-type containing 10)
- DNAL1 (dynein axonemal light chain 1)
- RSPH3 (radial spoke head 3)
- NEK10 (NIMA related kinase 10)
- DNAI2 (dynein axonemal intermediate chain 2)
- DRC4 (dynein regulatory complex subunit 4)
- ODAD4 (outer dynein arm docking complex subunit 4)
- ODAD3 (outer dynein arm docking complex subunit 3)
- RSPH1 (radial spoke head component 1)
- RSPH9 (radial spoke head component 9)
- CCDC39 (coiled-coil domain 39 molecular ruler complex subunit)
- SPAG1 (sperm associated antigen 1)
- CCNO (cyclin O)
- DNAAF1 (dynein axonemal assembly factor 1)
- DAW1 (dynein assembly factor with WD repeats 1)
- BRWD1 (bromodomain and WD repeat domain containing 1)
- SMOC1 (SPARC related modular calcium binding 1)
- DRC2 (dynein regulatory complex subunit 2)
- DNAH11 (dynein axonemal heavy chain 11)
- DRC1 (dynein regulatory complex subunit 1)
- CFAP74 (cilia and flagella associated protein 74)
- KDM3B (lysine demethylase 3B)
- DNAAF19 (dynein axonemal assembly factor 19)
- STK36 (serine/threonine kinase 36)
- RPGR (retinitis pigmentosa GTPase regulator)
- SPEF2 (sperm flagellar and cilia associated 2)
- TTC12 (tetratricopeptide repeat domain 12)
- DNAAF3 (dynein axonemal assembly factor 3)
- HYDIN (HYDIN axonemal central pair apparatus protein)
